Organism: Homo sapiens
Source: Harmonizome dataset Pathway Commons Protein-Protein Interactions
Set type: interacting protein
Association: protein-protein associations from low-throughput or high-throughput protein-protein interaction data
Measurement: association by data aggregation

Genes (44):
- ARRB2 (arrestin beta 2)
- CPE (carboxypeptidase E)
- DPP4 (dipeptidyl peptidase 4)
- FAP (fibroblast activation protein alpha)
- FFAR1 (free fatty acid receptor 1)
- FFAR4 (free fatty acid receptor 4)
- GCGR (glucagon receptor)
- GHRL (ghrelin and obestatin prepropeptide)
- GIPR (gastric inhibitory polypeptide receptor)
- GLP1R (glucagon like peptide 1 receptor)
- GLP2R (glucagon like peptide 2 receptor)
- GNAS (GNAS complex locus)
- GNB1 (G protein subunit beta 1)
- GNB2 (G protein subunit beta 2)
- GNB3 (G protein subunit beta 3)
- GNB4 (G protein subunit beta 4)
- GNG10 (G protein subunit gamma 10)
- GNG11 (G protein subunit gamma 11)
- GNG12 (G protein subunit gamma 12)
- GNG13 (G protein subunit gamma 13)
- GNG2 (G protein subunit gamma 2)
- GNG3 (G protein subunit gamma 3)
- GNG4 (G protein subunit gamma 4)
- GNG5 (G protein subunit gamma 5)
- GNG7 (G protein subunit gamma 7)
- GNG8 (G protein subunit gamma 8)
- GPR119 (G protein-coupled receptor 119)
- GRP (gastrin releasing peptide)
- IDE (insulin degrading enzyme)
- INS (insulin)
- LCT (lactase)
- LEP (leptin)
- MEP1A (meprin A subunit alpha)
- MEP1B (meprin A subunit beta)
- MGAM (maltase-glucoamylase)
- PCSK1 (proprotein convertase subtilisin/kexin type 1)
- SEC11A (SEC11 homolog A, signal peptidase complex subunit)
- SEC11C (SEC11 homolog C, signal peptidase complex subunit)
- SI (sucrase-isomaltase)
- SPCS1 (signal peptidase complex subunit 1)
- SPCS2 (signal peptidase complex subunit 2)
- SPCS3 (signal peptidase complex subunit 3)
- TBC1D1 (TBC1 domain family member 1)
- TREH (trehalase)

Set: GCG
glucagon. The protein encoded by this gene is actually a preproprotein that is cleaved into four distinct mature peptides. One of these, glucagon, is a pancreatic hormone that counteracts the glucose-lowering action of insulin by stimulating glycogenolysis and gluconeogenesis. Glucagon is a ligand for a specific G-protein linked receptor whose signalling pathway controls cell proliferation. Two of the other peptides are secreted from gut endocrine cells and promote nutrient absorption through distinct mechanisms. Finally, the fourth peptide is similar to glicentin, an active enteroglucagon. [provided by RefSeq, Jul 2008] (NCBI Entrez Gene Database, 2641)
Link: http://www.ncbi.nlm.nih.gov/gene/2641
